# morphogenesis of a polarized epithelium (GO:0001738)

Organism: Mus musculus
Source: miEAA, GO Annotations indirect mature

microRNAs (17):
mmu-miR-694, mmu-miR-92a-3p, mmu-miR-3061-3p, mmu-miR-34a-5p, mmu-miR-203-3p, mmu-miR-34b-5p, mmu-let-7b-5p, mmu-miR-20a-5p, mmu-miR-149-5p, mmu-miR-5101, mmu-miR-181a-5p, mmu-miR-1948-3p, mmu-miR-15a-5p, mmu-miR-136-5p, mmu-miR-1191a, mmu-miR-124-3p, mmu-miR-340-5p
